Relations of Homo sapiens PRMT3 in curated interaction databases, through Pathway Commons

PRMT3 interacts with ADRM1 (BioGRID) [PMID 35831314]; ARFIP1 (BioGRID) [PMID 22863883]; AURKA (BioGRID) [PMID 32989298]; BEND7 (IntAct/BioGRID) [PMID 32296183]; C3orf18 (BioGRID) [PMID 33961781]; C9orf78 (BioGRID) [PMID 35241646]; CAPZA1 (BioGRID) [PMID 35831314]; CAPZB (BioGRID) [PMID 35831314]; CCNF (BioGRID) [PMID 36114006]; CCP110 (IntAct) [PMID 35709258]; CEP192 (IntAct) [PMID 35709258]; CFTR (IntAct) [PMID 36012204]; CNTROB (IntAct/BioGRID) [PMID 26638075]; CSE1L (BioGRID) [PMID 35831314]; CSTA (IntAct/BioGRID) [PMID 24981860]; CTNNA1 (BioGRID) [PMID 22863883]; DCD (IntAct/BioGRID) [PMID 24981860]; DDX39B (BioGRID) [PMID 35831314]; DGCR8 (HPRD) [PMID 15574589]; DHX16 (BioGRID) [PMID 33961781]; DNAJB11 (BioGRID) [PMID 35831314]; DYNC1H1 (BioGRID) [PMID 35831314]; DYNLL2 (BioGRID) [PMID 33961781]; EGFR (BioGRID) [PMID 24797263]; EGLN3 (BioGRID) [PMID 26972000].
PRMT3 interacts with EIF4B (BioGRID) [PMID 22863883]; ELOC (BioGRID) [PMID 35831314]; FAF1 (BioGRID) [PMID 22863883]; FBL (BioGRID) [PMID 16157300]; FKBP6 (IntAct/BioGRID) [PMID 26186194, 28514442, 33961781]; GFPT1 (BioGRID) [PMID 22863883]; GFRA1 (BioGRID) [PMID 35831314]; GMPPB (IntAct/BioGRID) [PMID 26186194, 28514442, 33961781]; GNB2 (BioGRID) [PMID 33961781]; GSK3A (BioGRID) [PMID 36779422]; GSK3B (BioGRID) [PMID 36779422]; GTF2IRD2B (BioGRID) [PMID 33961781]; H1-4 (IntAct/BioGRID) [PMID 24981860]; H4C1 (BioGRID) [PMID 22863883]; H4C11 (BioGRID) [PMID 22863883]; H4C12 (BioGRID) [PMID 22863883]; H4C13 (BioGRID) [PMID 22863883]; H4C14 (BioGRID) [PMID 22863883]; H4C15 (BioGRID) [PMID 22863883]; H4C16 (BioGRID) [PMID 22863883]; H4C2 (BioGRID) [PMID 22863883]; H4C3 (BioGRID) [PMID 22863883]; H4C4 (BioGRID) [PMID 22863883]; H4C5 (BioGRID) [PMID 22863883]; H4C6 (BioGRID) [PMID 22863883].
PRMT3 interacts with H4C8 (BioGRID) [PMID 22863883]; H4C9 (BioGRID) [PMID 22863883]; HDAC1 (BioGRID) [PMID 35831314]; HIRIP3 (BioGRID) [PMID 22863883]; HNRNPA1 (BioGRID) [PMID 19101556]; HNRNPD (IntAct/BioGRID) [PMID 26496610]; HNRNPK (IntAct/BioGRID) [PMID 19101556, 35831314]; HSCB (IntAct/BioGRID) [PMID 28380382]; HSPD1 (BioGRID) [PMID 35831314]; HSPH1 (BioGRID) [PMID 22863883]; IDE (BioGRID) [PMID 22863883]; IMMP1L (IntAct/BioGRID) [PMID 31617661]; IMMP2L (IntAct/BioGRID) [PMID 31617661]; IMPDH2 (BioGRID) [PMID 35831314]; INSYN1 (BioGRID) [PMID 33961781]; IPO5 (BioGRID) [PMID 35831314]; JUN (IntAct) [PMID 25609649]; KLHL10 (IntAct/BioGRID) [PMID 28514442, 33961781]; LIG1 (BioGRID) [PMID 22863883]; MCMBP (BioGRID) [PMID 35831314]; MEOX2 (BioGRID) [PMID 32296183]; MYC (BioGRID) [PMID 29467282]; NAPA (BioGRID) [PMID 35831314]; NARS1 (BioGRID) [PMID 22863883]; NCBP1 (BioGRID) [PMID 35831314].
PRMT3 interacts with NR2C2 (BioGRID) [PMID 30463901]; NTRK1 (BioGRID) [PMID 25921289]; NUMA1 (BioGRID) [PMID 35831314]; OSBP (BioGRID) [PMID 22863883]; OTUB1 (BioGRID) [PMID 35831314]; PABPN1 (HPRD) [PMID 10224081]; PARP8 (IntAct/BioGRID) [PMID 24981860]; PDCD2 (BioGRID) [PMID 33961781]; PDCD2L (IntAct/BioGRID) [PMID 26186194, 28514442, 33961781]; PIH1D2 (IntAct/BioGRID) [PMID 32296183]; PLEKHA4 (BioGRID) [PMID 31091453]; PLOD2 (BioGRID) [PMID 22863883]; PPARD (IntAct/BioGRID) [PMID 23455924]; PRKN (BioGRID) [PMID 35256949, 35509820]; PRMT1 (BioGRID) [PMID 34728620]; PRSS1 (IntAct/BioGRID) [PMID 24981860]; PSMB7 (BioGRID) [PMID 35831314]; PSMD13 (BioGRID) [PMID 35831314]; PSMD6 (BioGRID) [PMID 35831314]; PSME1 (BioGRID) [PMID 35831314]; PTPN1 (BioGRID) [PMID 35831314]; RASSF2 (IntAct/BioGRID) [PMID 23455924]; RELA (BioGRID) [PMID 35831314]; RNF20 (BioGRID) [PMID 35831314]; RO60 (BioGRID) [PMID 22863883].
PRMT3 interacts with RPS2 (IntAct/BioGRID) [PMID 18573314, 24981860, 25737013, 26186194, 28514442, 32296183 and 1 more]; RPS20 (BioGRID) [PMID 35831314]; RUFY1 (BioGRID) [PMID 35831314]; SAMHD1 (BioGRID) [PMID 22863883]; SAR1B (BioGRID) [PMID 35271311]; SCN5A (IntAct) [PMID 23912080]; SEC23A (BioGRID) [PMID 22863883]; SH2D1B (BioGRID) [PMID 33961781]; SNAP29 (BioGRID) [PMID 33961781]; SP1 (HPRD) [PMID 10976766]; STAT1 (BioGRID) [PMID 11257227]; STAU1 (BioGRID) [PMID 30948266]; STIP1 (BioGRID) [PMID 33239621]; STX19 (IntAct/BioGRID) [PMID 26186194, 28514442, 33961781]; TAF6 (BioGRID) [PMID 35831314]; TIPARP (BioGRID) [PMID 35439318]; TP53 (BioGRID) [PMID 21942715]; TRIM14 (BioGRID) [PMID 29053956]; TRIM25 (BioGRID) [PMID 29117863]; TRIM28 (BioGRID) [PMID 29955894, 35831314]; TRIM67 (BioGRID) [PMID 36215168]; TSC22D2 (BioGRID) [PMID 27337956]; TSHB (IntAct/BioGRID) [PMID 28514442, 33961781]; TSKS (IntAct/BioGRID) [PMID 28514442, 33961781]; TUBA1B (IntAct/BioGRID) [PMID 24981860].
PRMT3 interacts with USP11 (BioGRID) [PMID 22863883]; USP5 (BioGRID) [PMID 35831314]; VCL (BIND) [PMID 15163412]; VCP (BioGRID) [PMID 22939629]; VHL (BioGRID) [PMID 21942715]; VTA1 (BioGRID) [PMID 35831314]; XPO1 (BioGRID) [PMID 26673895]; XPO7 (BioGRID) [PMID 22863883]; XRCC5 (BioGRID) [PMID 22863883, 35831314]; XXYLT1 (BioGRID) [PMID 33961781]; YAP1 (BioGRID) [PMID 22863883]; ZRANB1 (BioGRID) [PMID 35944360].